Organism: Homo sapiens
Source: Harmonizome dataset DisGeNET Gene-Disease Associations
Set type: disease
Association: gene-disease associations curated from genetic association studies
Measurement: genetic association by data aggregation from genome-wide association and other genetic association studies

Genes (62):
- ACO1 (aconitase 1)
- ADAM19 (ADAM metallopeptidase domain 19)
- AGT (angiotensinogen)
- AGTR2 (angiotensin II receptor type 2)
- ANGPT2 (angiopoietin 2)
- ARL13B (ARF like GTPase 13B)
- CAT (catalase)
- CCN2 (cellular communication network factor 2)
- CD14 (CD14 molecule)
- CD28 (CD28 molecule)
- CD40LG (CD40 ligand)
- CDKN1B (cyclin dependent kinase inhibitor 1B)
- CDKN2A (cyclin dependent kinase inhibitor 2A)
- CDKN3 (cyclin dependent kinase inhibitor 3)
- CIB1 (calcium and integrin binding 1)
- CLU (clusterin)
- CRP (C-reactive protein)
- CXCL12 (C-X-C motif chemokine ligand 12)
- CXCL8 (C-X-C motif chemokine ligand 8)
- EGF (epidermal growth factor)
- EGFR (epidermal growth factor receptor)
- F2R (coagulation factor II thrombin receptor)
- F3 (coagulation factor III, tissue factor)
- FGFR2 (fibroblast growth factor receptor 2)
- FN1 (fibronectin 1)
- FOXP3 (forkhead box P3)
- GNLY (granulysin)
- GPX1 (glutathione peroxidase 1)
- GZMB (granzyme B)
- HAVCR2 (hepatitis A virus cellular receptor 2)
- HGF (hepatocyte growth factor)
- IFNG (interferon gamma)
- IL10 (interleukin 10)
- IL6 (interleukin 6)
- ITGAE (integrin subunit alpha E)
- KLRC4-KLRK1 (KLRC4-KLRK1 readthrough)
- KLRK1 (killer cell lectin like receptor K1)
- LCN2 (lipocalin 2)
- MARK2 (microtubule affinity regulating kinase 2)
- MMP7 (matrix metallopeptidase 7)
- MMRN1 (multimerin 1)
- MTHFR (methylenetetrahydrofolate reductase)
- NR1I2 (nuclear receptor subfamily 1 group I member 2)
- NR3C2 (nuclear receptor subfamily 3 group C member 2)
- NT5C1A (5'-nucleotidase, cytosolic IA)
- PDGFA (platelet derived growth factor subunit A)
- PDGFB (platelet derived growth factor subunit B)
- PDGFRA (platelet derived growth factor receptor alpha)
- PDGFRB (platelet derived growth factor receptor beta)
- PELI2 (pellino E3 ubiquitin protein ligase family member 2)
- SERPINE1 (serpin family E member 1)
- SHROOM3 (shroom family member 3)
- SLC52A2 (solute carrier family 52 member 2)
- SMN1 (survival of motor neuron 1, telomeric)
- SMN2 (survival of motor neuron 2, centromeric)
- TGFB1 (transforming growth factor beta 1)
- TNF (tumor necrosis factor)
- UBE2V1 (ubiquitin conjugating enzyme E2 V1)
- VEGFA (vascular endothelial growth factor A)
- VIM (vimentin)
- VPS51 (VPS51 subunit of GARP complex)
- WDR11 (WD repeat domain 11)

Gene list: Chronic Rejection Of Renal Transplant
Link: https://www.disgenet.org/browser/0/1/0/C0403592
